# Microglia cells, Brain

Organism: Macaca mulatta
Source: singleCellBase
Tissue: Brain

Markers, PMID 32424074 (24):
A2M, AIF1, C1QB, C1QC, C3, CD74, CSF1R, CX3CR1, GAD2, ITGAM, ITGAX, LAPTM5, MAMU-DRA, MBP, MOBP, PCP4, PENK, PTPRC, SLC17A7, SPP1, TAC1, TIAM1, TIMP1, TYROBP

Papers: Single-cell-resolution transcriptome map of Human, chimpanzee, bonobo, and macaque brains
